wing
Drosophila melanogaster, FlyEnrichr library Anatomy GeneRIF

Set type: genes linked to the term through PubMed papers that mention both

Genes (27):
dpp Doc2 Doc3 Doc1 mop salm rn ds zip Egfr tup zfh2 sqz Ubx Rap1 yki CycE mirr sd Pkn Mmp1 nab put ara wg
mei-41 Stat92E
